# retinoschisis

Organism: Homo sapiens
Source: Rat Genome Database disease ontology annotations
Evidence codes: EXP inferred from experiment; IAGP association of genotype and phenotype; IMP mutant phenotype; ISO sequence orthology

A vitreoretinal dystrophy characterized by splitting of the neuroretinal layers. It occurs in two forms: degenerative retinoschisis and X chromosome-linked juvenile retinoschisis.

Genes annotated directly (4):
- RS1 (retinoschisin 1): EXP from CTD PMID:16088326; IAGP from ClinVar; IAGP PMID:10220153; 11 more | treatment, IMP PMID:16027044; ISO PMID:15326152
- ABCA4 (ATP binding cassette subfamily A member 4): IAGP from ClinVar PMID:25741868
- GPR179 (G protein-coupled receptor 179): IAGP from ClinVar PMID:22325361
- TYR (tyrosinase): treatment, IMP PMID:20876567

Identifier: DOID:8465
Synonyms: degenerative retinoschisis; juvenile retinoschisis; retinoschises; RS
Parent terms: is a retinal degeneration
Child terms with annotated genes: X-linked juvenile retinoschisis 1 (1)
